Relations of Homo sapiens ABHD16B in curated interaction databases, through Pathway Commons

ABHD16B interacts with EZH2 (BioGRID) [PMID 27634302]; HSPD1 (BioGRID) [PMID 33961781]; MFHAS1 (BioGRID) [PMID 33961781]; SUZ12 (BioGRID) [PMID 27634302].